Gene list: JHH7
Species: Homo sapiens
Database: Harmonizome dataset CCLE Cell Line Gene Expression Profiles
Description: cell line derived from liver (Cancer Cell Line Encyclopedia)
Set type: cell line
Association: gene-cell line associations by differential expression of gene across cell lines
Measurement: gene expression by microarray

High expression (609):
HAGLR, CEP43, PYY, MEP1A, PCA3, DET1, NAGS, MROH9, SFT2D1, MPC1, TAAR3P, REG1CP, LINC00307, CENPV, BMP15, VTA1, LTV1, LINC00612, OR2J2, FUCA2, OR1A1, TMEM72-AS1, KLF15, KNG1, MST1L,
LOC145845, CCR6, TOP3A, LOC100505570, GLUD2, TSPYL3, ADSL, SLC47A1, HOXD1, GPAM, AFP, REPS1, ADGRV1, AA06, PEX3, SLC19A3, F9, HABP2, AGTR2, APOB, PLG, SLC22A9, ADAMTS18, SLCO1C1, PPY,
FASN, F7, RAI1, C3orf36, C15orf40, FOXN4, SLC25A4, PRPSAP2, ALB, HAMP, SLC46A2, MGC34800, SHMT1, LOC100130264, PZP, TMEM242, A1CF, GPR61, CAMK2A, TDO2, NHSL1, RBP5, OPTC, DCST2, REG3A,
NIPSNAP1, ASB11, MTTP, TTR, FAM151A, RBP4, TKTL2, C4BPA, H2BW2, HRG, MAGEB4, PPP6R3, RNF126P1, PSMD14, DRG2, DUSP9, LOC100506274, TMEM11, F2, MYO7A, ZIM2, ITIH2, HNF1A, CHST13, GOLGA6L2,
FGB, MED9, REG3G, ERICH4, POLR3B, SLC30A10, MYH4, TRAV27, LOC574538, MPHOSPH10, ADAM29, COPS3, AMN, BPESC1, FGL1, ASB14, LOC284788, PPP1R2C, PEG3-AS1, GPC3, ADH6, APOH, LOC728084, COL2A1, SRMS,
DKFZp451B082, NAT8, OR5V1, LRRC27, KRTAP7-1, MPST, LINC00161, BORCS7, FBXO30, SMCR8, CCL20, LRRC72, ARHGEF10L, FFAR1, KNCN, FGG, LINC02381, LOC100506526, SLC6A4, GRB14, UGT2B4, CCDC172, TICRR, TTC38, CCDC28A,
APOA1, APOA2, LRRC28, PAQR9, SERPIND1, ANGPTL3, ARG1, SULT2A1, AHSG, SERPINA6, LGALS2, LOC100271832, F10, HIC2, CPN2, ZSCAN2, OLIG3, LOC440117, TSGA13, SERPINA4, TF, CYP3A43, ASGR2, TMC2, ZBED3,
HEBP2, TRAV23DV6, ATP1B4, RAB9BP1, MBL2, ALDH3A2, BEX5, AGXT2, CYP2B6, RBP2, KLB, CA5A, SERPINF2, DCST1, APOC3, NT5C1B, PAPOLB, LINC00301, CRP, ATPAF2, OTX1, IGF2BP1, IQCF4P, TBX22, APOM,
F13B, RPS6KA3, MTRR, MAOB, SPINK1, TERB2, RMND1, VTN, USP26, OTULIN, SLC6A1, TBC1D29P, FASTKD3, CECR2, BAAT, MBNL3, FGA, CST9L, C11orf58, MRPL18, ZNF622, RBM12B-AS1, C20orf173, SERPINC1, TAAR2,
CCL16, GGCX, TTLL2, SNCAIP, PAH, NPBWR2, SERPINA5, ORM1, SI, CPB2, IARS1, GLTPD2, NEU4, LIN28B, HGD, RFX6, PSMD11, UBB, CDKN2A-AS1, KCNJ8, F5, ST13, RGN, GSX1, MYOD1,
LOC100505985, NMBR, MAPK7, RCCD1, GP2, PROC, PTH, DYNLT3, TEKT3, ORM2, MGC15885, ADI1, FMO3, FABP1, LPA, PPP6R2, SPATA46, ASGR1, ARID3A, FETUB, PKD2L1, SERPINA7, PPY2P, KRTAP2-4, CACNA1H,
SLC5A10, GTF3C2, IL36A, PLA2G12B, CDRT15L2, LOC339666, CREB3L3, ACOD1, DRG1, CBR4, RTCB, SLC51B, LOC100506858, DRC1, H2AP, RLN3, IGHMBP2, CEP72, OR5AK4P, LOC100506071, PLA2G7, TRAV8-1, ETV4, FSCB, PCSK9,
CCT5, TAS2R3, C16orf78, AGMAT, C8A, LINC01816, IL22RA2, FAM9A, LINC01618, ADH4, MRPL21, NPHP3-AS1, FNDC7, MIA2, PCDH15, FGF19, ANGPTL7, DPPA4, ECHDC1, ACSS3, KRT37, LOC286370, GPHA2, SLC6A13, FLJ32790,
PEG3, RBPJL, DRC2, LOC100506175, AKAP10, FAM24A, TMEM150A, SLC17A2, AGXT, NOL12, TRAV17, EFNA2, PCDHGA11, KIAA0825, STARD6, EDA, OPN5, OR7C2, AMDHD1, MASP1, AUH, DNAH6, DPP4, PAGE5, IPMK,
SLC28A2, NPY6RP, OR2S2, SLC2A8, IGDCC3, EDN3, LINC00543, PWRN1, P2RX3, MATN3, SLC29A4, CCDC68, CYP4F12, TCP1, SYTL5, ADAMTS9-AS1, PEMT, RACGAP1P1, TTC23, KRTAP4-8, UBE2NL, HNMT, LOC284950, TPCN2, GC,
REG1A, HTR5A, ODF4, ABCC6, TBL1Y, LOC729173, SERPINA10, TDRD1, SYCP3, PLIN1, LINC03122, CDH12, NDUFA6, SPATA45, TRAV39, LOC100631378, KCNK9, CABS1, TOM1, LOC100506124, CSH2, LOC286178, MUSK, UTRN, LOC100507513,
GK, OTOS, SERPING1, SPANXA2-OT1, SCML1, AGTR1, ADAD1, LYSMD4, SERPINB11, TTLL11, DELEC1, TRAV12-2, RHBG, SLC17A9, SLC6A5, GCM2, SLC22A7, AGT, LOC100505609, LOC442028, SLC1A7, SEPHS2, AMBP, GSTA1, ZBTB20-AS1,
GKN2, HCRTR1, TRIML1, CLRN3, NR1H4, ACVR2B, SPRR2G, MYO1H, GP1BA, C22orf42, FGFR4, LOC401134, SLC9C2, LINC00588, COL25A1, NXPE4, SPAG5, FANCI, WFDC13, ISX, NMT1, HSCB, MYCN, NHEJ1, LOC286059,
HHATL, PIRT, C1QC, ELP1, STXBP4, RNF217-AS1, MAP3K4, KAAG1, OR3A2, ZFTA, LOC100507065, PWWP3B, LNP1, IFNL2, LINC00314, SLC5A2, CIDEC, ACAT2, A2M, PCK1, ASMT, HAAO, HPX, DMRTB1, SPATA31F2P,
CPN1, GID4, SPECC1L, LOC100506446, TMC7, SLC13A2, APLNR, HLF, TBR1, GPR20, TTLL13, MAT1A, BLM, MRPS11, EXOC3L4, FREM1, ONECUT1, NAALAD2, KCNJ2-AS1, ALDOB, GSTA3, ENPP6, AVPR1A, GLYCTK, PHACTR2,
TM4SF5, NDRG2, SRARP, SIGLEC1, AMT, LHCGR, LMX1B, C1QTNF9, MMP26, FADD, SELENOP, LOC100507221, TNFRSF8, TAC3, OR2W1, SF3B5, SLC18B1, SLC25A5, AKAP7, TMEM97, GOLM1, MORC2-AS1, SNORA71B, FTHL17, STIP1,
MRGPRX2, KIF25-AS1, B9D1, HAL, SLC39A5, ATP13A5, SUN5, HTR1E, LINC02905, GABRA2, FNDC9, LINC00474, SULT1E1, THOC5, POU2AF2, NGRN, ANKRD60, C20orf144, TTLL10, AKR1D1, DNAJC22, CIDEB, H2BC1, SLC38A11, LINC00487,
CABP5, B3GALT1, CD8B, ACY3, OR51I1, FLJ40288, C1orf115, ZSCAN23, FGF16, PPP1R1A, LRFN1, GFM2, SLC4A1, UTP20, LOC100505784, BLTP3B, VWA3B, AHI1-DT, CDHR5, OR10H3, SLC25A33, PROZ, GPR82, LOC440704, SULT1C4,
SRSF12, FCER1G, KRTAP4-12, FURIN, MAP2K3, HAS1, ZNF624, NR1I3, ATP12A, LOC100506725, SPP2, KLHL25, PCDHGA10, NR0B2, CYP2C9, TMEM181, RTN4RL2, SEMA6A, PRDM16, NUP43, LOC100506107, PCSK6, LINC00477, LINC00304, CLEC4GP1,
CLDN6, FGFR3, CNBD1, MLNR, TRMO, MCM8, LOC285889, PFKFB1, PC

Low expression (217):
NKX6-1 MAPKAP1 HK1 SLC12A2 LURAP1 PHKG1 HTRA3 SDHAF4 ZBTB1 CDC73 DCAF10 FLYWCH2 PRDM7 RAB28 SNORA72 KATNIP FAP SH3BGRL3 LGALS9 ALKBH4 NUMBL CCDC191 POLM WDR44 ARRDC2
FLJ31356 FAM174A SUPT20H TMEM50B ZNF585B PFKP TMEM63C GPR180 PFN4 SLC13A4 KIFAP3 WDR31 TNFRSF13B KCTD18 SLC38A6 VCPIP1 TREX1 MIR29C MTHFD2 FUZ DCAF12L2 RO60 LINC02915 YWHAZ LOC100131496
TENM4 RMDN1 NIPSNAP2 TM2D1 CEP63 IFI27L2 GON7 PAAF1 C19orf73 FRMD8P1 TMEM87B MAX POGLUT3 COL4A6 SENP6 AQP9 TMX3 CD14 NRG3 CD300C IFT57 BLCAP SLC30A5 MORC3 ZXDA
PARP3 CHRM1 BBS2 SLAIN2 SGCB SLC25A12 MBD5 SETD4 SAXO5 KRT86 NDUFB3 FANK1 TMEM175 ZNF410 DPM3 SLC30A9 CD244 TAS2R14 RRM2B PITRM1 ESYT2 VPS39 UCHL5 FGF11 TOPORS
OTUD6B NMRAL1 GCM1 MINDY3 LOC100507311 ACAP2 CREBL2 FOXN1 TPRA1 RPL30 DEDD EMC2 TMEM231 GTF2F2 DYRK1A ZBTB25 THBS3 STIM2 ZNF614 CPEB2 TSPO IFT46 LZTFL1 SAMD3 ARFGEF1
VIPAS39 ZNF160 DALRD3 RNF19A MAP2K2 FBLN2 GLRX2 SNAPC1 PEX11B UFM1 KLHL12 SLC25A37 ARRDC1-AS1 ZNF25 TMED10 FPR1 UBA6 ESM1 TMEM220 LIN37 GRIN3B CLN8 CPNE3 LINC00299 FRYL
CLRN1-AS1 LCA5L CEP19 ARL6IP5 B3GNT3 ATP5PF EHD3 MYL11 PPP2R5C VGF CBR3 CCDC22 STING1 HERPUD2 PGGT1B TMF1 API5 CIBAR1-DT PTCHD4 LOC400099 CMTR2 FAR1 GRIA2 BTBD10 ZFP90
MSS51 P4HTM JUNB MCUB GRID2 ADAMTS14 RAB5B MS4A15 RUNX2 CCDC32 SNW1 NPFFR2 TTC8 LRRFIP1 MTDH TERF1 RUFY1 MATK RAB2A IL37 C7orf25 ACTR10 NEK4 DMRTA2 FGF21
SEBOX POLR1HASP RETSAT ERBIN CAPN2 SPIN4 CAV3 ZFYVE1 ZNF778 IRAK1BP1 ARHGEF10 BAG5 SPIDR ZCCHC7 RNF19B SPRTN N4BP2L2
